endocytic vesicle
Danio rerio, Gene Ontology annotations

A membrane-bounded intracellular vesicle formed by invagination of the plasma membrane around an extracellular substance. Endocytic vesicles fuse with early endosomes to deliver the cargo for further sorting.

Identifier: GO:0030139
Synonyms: endocytotic transport vesicle; endocytotic vesicle
Parent terms: is a cytoplasmic vesicle
Child terms with annotated genes: endocytic vesicle membrane (27); clathrin-coated endocytic vesicle (7); phagocytic vesicle (28)
Aspect: cellular component
Evidence codes: IBA biological aspect of ancestor; IDA direct assay; ISS sequence or structural similarity

Genes annotated directly (5):
- mib1 (MIB E3 ubiquitin protein ligase 1): located in, IDA PMID:15013799
- flot2a (flotillin 2a): located in, ISS
- rab11fip4a (RAB11 family interacting protein 4 (class II) a): is active in, IBA | located in, ISS
- rab11fip4b (RAB11 family interacting protein 4 (class II) b): is active in, IBA | located in, ISS
- rab13 (RAB13, member RAS oncogene family): located in, ISS

Genes annotated directly: is active in, IBA (17):
heatr5b vps9d1 rin1a rin2b myo6b amn myo6a rabgef1 ehd3 heatr5a rin3 stam2 rab11fip3 rin2a gapvd1 plekhg6 ehd2a

Further genes annotated to more specific terms (35):
dnm1b, pip4p1a, ap2m1a, vamp7, mtor, srgap2, slc18a3a, slc48a1b, slc18a3b, rab20, rab11a, dnm3a, pip4p1b, rab11fip5b, rab14l, ap2a1, mpeg1.2, ocrl, inpp5b, slc48a1a, si:dkey-13a21.4, appl1, inpp5f, mpeg1.3, syt7b,
rab9b, syt7a, lmbrd1, pip4p2, slc15a2, rab31, ap2m1b, rab34b, rab11fip5a, pikfyve
